Organism: Drosophila melanogaster
Source: Gene Ontology annotations
Aspect: biological process
Evidence codes: IBA biological aspect of ancestor; IDA direct assay; IEA electronic annotation; ISS sequence or structural similarity

Genes annotated directly (7):
- PCNA2 (Proliferating cell nuclear antigen 2): involved in, IBA
- PolZ1 (DNA polymerase zeta subunit 1): involved in, IEA
- PolH (DNA polymerase eta): involved in, IDA PMID:11297519; IEA
- mh (maternal haploid): involved in, IBA
- PolI (DNA polymerase iota): involved in, IDA PMID:11297519; IBA
- PCNA (Proliferating cell nuclear antigen): involved in, IBA
- Rev1 (DNA polymerase Rev1): involved in, ISS

Further genes annotated to more specific terms (5):
- PolD2 (DNA polymerase delta subunit 2)
- PolD3 (DNA polymerase delta subunit 3)
- POLDIP2 (Polymerase (DNA-directed), delta interacting protein 2)
- PolE2 (DNA polymerase epsilon subunit 2)
- PolZ2 (DNA polymerase zeta subunit 2)

GO term: translesion synthesis
The replication of damaged DNA by synthesis across a lesion in the template strand; a specialized DNA polymerase or replication complex inserts a defined nucleotide across from the lesion which allows DNA synthesis to continue beyond the lesion. This process can be mutagenic depending on the damaged nucleotide and the inserted nucleotide.
Identifier: GO:0019985
Synonyms: bypass DNA synthesis
Parent terms: is a DNA damage tolerance; is a DNA synthesis involved in DNA replication
Child terms with annotated genes: error-prone translesion synthesis (7); error-free translesion synthesis (2)
